# DEAF1 (DEAF1 transcription factor)

Organism: Homo sapiens
Source: ChEA3 tissue library, prostate
Content: genes co-expressed with the factor in samples of this tissue

Co-expressed genes (300):
TUT1, TAF6L, SNTA1, B3GAT3, STK32C, AC007325.4, MLST8, NLRX1, GPS1, SCAND1, SCYL1, GPR137, PWWP2B, RHBDD3, HAGH, FKBP8, UBXN6, SIRT3, FLYWCH2, DGCR6L, OXLD1, BTBD2, EVI5L, CYB5D2, CDK20,
PEX16, COPE, PEX11G, MPG, MACROD1, NMRAL1, SMPD1, METTL26, SPATA20, CBX8, ZNHIT2, PQBP1, NUBP2, UNC45A, TSSC4, GAMT, THEM6, TAB1, PIK3R2, FBXW5, TRPT1, GLTPD2, ZNF358, CLBA1, ZNF768,
DPP7, FAM50A, FAM234A, ELMO3, MBD3, MPND, RNF40, CCDC22, ZNF653, ROGDI, ACADS, GTF2F1, NT5M, CLPP, MRPS26, NAA38, NDUFV1, SLC39A3, MAP3K11, PARD6A, RIBC1, PIERCE1, MRPL41, MYADML2, ECH1,
FBXL15, SIGIRR, NUDT16L1, GSS, ABCA2, MIF, FAM174C, ECHDC3, DYRK1B, B4GAT1, CCDC106, RAB40C, PLEKHB1, PAK4, CEP131, RBM10, TRAF4, DDX49, MRPL38, FRAT1, PCSK4, GPSM1, PC, DGKQ, C10orf95,
MCRIP2, FAAP100, PTDSS2, TTLL12, MAN1B1, AP2A2, RNF208, FAM89B, POLL, BAD, ZNF784, ZFYVE27, ABHD16B, RAB1B, GARIN5A, TKFC, PSKH1, PLPPR2, VPS51, MAP2K2, ZNF511, EEF1A2, CSNK1G2, HACL2, FPGS,
NSMF, NTHL1, SLC25A11, NME3, MRPS34, C16orf96, DHRS13, PTPN6, TTLL1, ZNF668, AIP, KATNB1, ABCD1, KAT5, FXR2, PAGR1, ENDOG, TMEM134, SEPTIN5, RNF224, YIF1B, INTS5, CUEDC2, FAM3A, SIPA1,
ZNF747, GATD3, TMEM129, ATPAF2, SDR39U1, ZNF408, DIRAS1, GRK2, PKN1, VMO1, ENKD1, TMEM161A, HEXIM2, ODAD3, RPL8, NECAB3, APLP1, THOP1, PATZ1, MAGEF1, PSMD3, RPL29, NFKBIL1, CDIPT, PTGES2,
SLC25A6, TBCB, C19orf81, RFXANK, PRPF19, TSR3, LRSAM1, NDUFB11, NIPSNAP1, HINT2, KBTBD4, STARD3, MLLT1, POLDIP3, SIRT6, RNH1, POLR2E, CHID1, SLC33A2, DIPK1B, P3H4, FARSA, TMED1, ZNF837, NDUFAF8,
MKS1, MAPK8IP1, DNAJC4, LHPP, SYNE4, GJD3, ITPK1, PGAP2, SNAPC2, SMARCB1, UBE2M, ZNF467, ZFPL1, BEX3, ZMYND15, ECI1, METTL27, XAB2, MICOS13, CCDC71, HAGHL, WBP2, IDH3G, YJU2, PRR7,
ZNF319, SURF1, TMEM238, RPUSD1, NR2F6, EDF1, SLC25A1, MRPL12, SSR4, EEFSEC, RNASEH2C, NDUFA13, TAOK2, GNB2, RP11-864I4.1, CCDC85B, CSAG3, SLC26A11, DPP3, STK11, RPS19BP1, TUBGCP2, LAGE3, PYCR1, TUFM,
ASPHD1, SMARCD2, CAMKK1, LDHD, MB, PNMA6A, POLR3H, CEBPA, THAP8, WDR25, ZNF213, MPP2, TRIR, TLE6, RP11-266L9.4, CHST14, TSEN54, TIGD3, CCDC124, EXOC3L1, ANTKMT, GTPBP6, NAGLU, ADCK2, ACY1,
DCXR, MRPL54, ABHD8, UBA1, STUB1, TBC1D9B, BLVRB, GRHPR, CORO1B, ATP13A1, GCAT, E4F1, SDSL, ACP2, CKB, AP1B1, RPL35, LRP3, RAB3IL1, UNC119, TBX1, NRL, ZNF524, ZNF764, ATP6V0E2
